# Abnormal motor evoked potentials

Organism: Homo sapiens
Source: Human Phenotype Ontology gene annotations

An anomaly identified by motor evoked potentials (MEPs). MEPs are measured following single-pulse or repetitive transcranial magnetic stimulation and can be used for the assessment of the excitability of the motor cortex and the integrity of conduction along the central and peripheral motor pathways.

Genes with this phenotype in their diseases (6):
- CYP27A1 (cytochrome P450 family 27 subfamily A member 1): Cerebrotendinous xanthomatosis (ORPHA:909, frequent)
- SACS (sacsin molecular chaperone): Autosomal recessive spastic ataxia of Charlevoix-Saguenay (ORPHA:98, frequent)
- NEFL (neurofilament light chain): Autosomal dominant Charcot-Marie-Tooth disease type 2E (ORPHA:99939, frequent)
- GJC2 (gap junction protein gamma 2): Autosomal recessive spastic paraplegia type 44 (ORPHA:320401, very frequent)
- TUBA4A (tubulin alpha 4a): spastic ataxia 11, autosomal dominant (OMIM:621226, 6/6)
- STUB1 (STIP1 homology and U-box containing protein 1): Autosomal recessive cerebellar ataxia due to STUB1 deficiency (ORPHA:412057, frequent)

Genes in whose patients this phenotype was looked for and not seen (1):
- ITPR1 (inositol 1,4,5-trisphosphate receptor type 1): spinocerebellar ataxia type 29 (OMIM:117360, 0/2)

Further genes annotated to more specific terms (6):
- CPT1C (carnitine palmitoyltransferase 1C)
- KPNA3 (karyopherin subunit alpha 3)
- RTN2 (reticulon 2)
- SLC33A1 (solute carrier family 33 member 1)
- UBAP1 (ubiquitin associated protein 1)
- WASHC5 (WASH complex subunit 5)

Identifier: HP:0012896
Parent terms: is a Abnormal brain-evoked potentials
Child terms with annotated genes: Abnormal lower-limb motor evoked potentials (6)
